Disease: cranioectodermal dysplasia 4
Species: Mus musculus
Database: Rat Genome Database disease ontology annotations
Description: A cranioectodermal dysplasia that has material basis in compound heterozygous mutation in the WDR19 gene on chromosome 4p14.
Identifier: DOID:0080806
Synonyms: CED4
Parent terms: is a cranioectodermal dysplasia
Evidence codes: IAGP association of genotype and phenotype; ISO sequence orthology

Genes annotated directly (1):
- Wdr19 (WD repeat domain 19): IAGP PMID:22228095; ISO from OMIM; ISO from ClinVar PMID:16199547
